ovulation (GO:0030728)
Mus musculus, miEAA, GO Annotations indirect mature

microRNAs (10):
mmu-miR-101a-3p, mmu-miR-17-5p, mmu-miR-26b-5p, mmu-miR-33-5p, mmu-miR-338-5p, mmu-miR-339-5p, mmu-miR-346-5p, mmu-miR-466f-3p, mmu-miR-467f, mmu-miR-758-3p
